Regulator: IKBKB (inhibitor of nuclear factor kappa B kinase subunit beta)
Organism: Homo sapiens
Source: RegNetwork

Targets (75):
- NFKBIB (NFKB inhibitor beta)
- AKT1 (AKT serine/threonine kinase 1)
- RIPK1 (receptor interacting serine/threonine kinase 1)
- TAB2 (TGF-beta activated kinase 1 (MAP3K7) binding protein 2)
- TANK (TRAF family member associated NFKB activator)
- TBK1 (TANK binding kinase 1)
- IRAK3 (interleukin 1 receptor associated kinase 3)
- PEBP1 (phosphatidylethanolamine binding protein 1)
- CXCL8 (C-X-C motif chemokine ligand 8)
- TRPC4AP (transient receptor potential cation channel subfamily C member 4 associated protein)
- NFKBIE (NFKB inhibitor epsilon)
- MAP3K13 (mitogen-activated protein kinase kinase kinase 13)
- AKT2 (AKT serine/threonine kinase 2)
- NOS2 (nitric oxide synthase 2)
- IRAK4 (interleukin 1 receptor associated kinase 4)
- TRAF6 (TNF receptor associated factor 6)
- CFLAR (CASP8 and FADD like apoptosis regulator)
- IRS4 (insulin receptor substrate 4)
- FANCA (FA complementation group A)
- TAB3 (TGF-beta activated kinase 1 (MAP3K7) binding protein 3)
- TP53 (tumor protein p53)
- YWHAB (tyrosine 3-monooxygenase/tryptophan 5-monooxygenase activation protein beta)
- IRAK1 (interleukin 1 receptor associated kinase 1)
- AKT3 (AKT serine/threonine kinase 3)
- MAVS (mitochondrial antiviral signaling protein)
- TRAF3IP2 (TRAF3 interacting protein 2)
- NCOA3 (nuclear receptor coactivator 3)
- EIF2AK3 (eukaryotic translation initiation factor 2 alpha kinase 3)
- ACVR1 (activin A receptor type 1)
- NFKB1 (nuclear factor kappa B subunit 1)
- NFKBIA (NFKB inhibitor alpha)
- MMP9 (matrix metallopeptidase 9)
- FOXO3 (forkhead box O3)
- TRAF2 (TNF receptor associated factor 2)
- STAP2 (signal transducing adaptor family member 2)
- MAP3K1 (mitogen-activated protein kinase kinase kinase 1)
- TAB1 (TGF-beta activated kinase 1 (MAP3K7) binding protein 1)
- IRS1 (insulin receptor substrate 1)
- MAP3K11 (mitogen-activated protein kinase kinase kinase 11)
- HSP90AA1 (heat shock protein 90 alpha family class A member 1)
- NFKB2 (nuclear factor kappa B subunit 2)
- IRAK2 (interleukin 1 receptor associated kinase 2)
- MAP3K8 (mitogen-activated protein kinase kinase kinase 8)
- CHUK (component of inhibitor of nuclear factor kappa B kinase complex)
- IRS2 (insulin receptor substrate 2)
- EIF2AK2 (eukaryotic translation initiation factor 2 alpha kinase 2)
- HSP90AB1 (heat shock protein 90 alpha family class B member 1)
- PRKCZ (protein kinase C zeta)
- UBB (ubiquitin B)
- CTNNB1 (catenin beta 1)
- MAP3K14 (mitogen-activated protein kinase kinase kinase 14)
- RIPK2 (receptor interacting serine/threonine kinase 2)
- TNFAIP3 (TNF alpha induced protein 3)
- SRC (SRC proto-oncogene, non-receptor tyrosine kinase)
- TNF (tumor necrosis factor)
- MAP3K7 (mitogen-activated protein kinase kinase kinase 7)
- ELP1 (elongator acetyltransferase complex subunit 1)
- TGFBR1 (transforming growth factor beta receptor 1)
- RELB (RELB proto-oncogene, NF-kB subunit)
- IKBKG (inhibitor of nuclear factor kappa B kinase regulatory subunit gamma)
- NR2C2 (nuclear receptor subfamily 2 group C member 2)
- CCAR2 (cell cycle and apoptosis regulator 2)
- CDC37 (cell division cycle 37, HSP90 cochaperone)
- CASP8 (caspase 8)
- TNFRSF1A (TNF receptor superfamily member 1A)
- RELA (RELA proto-oncogene, NF-kB subunit)
- MAP3K3 (mitogen-activated protein kinase kinase kinase 3)
- CASP10 (caspase 10)
- IKBKB (inhibitor of nuclear factor kappa B kinase subunit beta)
- CD44 (CD44 molecule (IN blood group))
- PRKCB (protein kinase C beta)
- VCAM1 (vascular cell adhesion molecule 1)
- PRKCQ (protein kinase C theta)
- CSF2RA (colony stimulating factor 2 receptor subunit alpha)
- PPM1B (protein phosphatase, Mg2+/Mn2+ dependent 1B)
